GSC (goosecoid homeobox)
Homo sapiens, ChEA3, GTEx co-expression library

Content: the 300 genes whose expression follows the factor's most closely across GTEx samples

Co-expressed genes (300):
EBF3, ADGRL4, WNT11, MMRN2, EBF1, LINC02237, DIPK2B, LINC02202, FAM124B, INHBB, CFD, SLC66A1LP, HCAR1, PDGFRL, SEMA3G, FAM241A, CD300LG, AVPR2, MEOX1, ARHGAP29, ARHGEF15, CD36, APOL3, ANGPTL2, MYCT1,
GNG11, GARRE1, PPARG, LHFPL6, RAMP2-AS1, CD34, TACR1, PALMD, ADRA2A, ADCY4, FGF10, AGTR1, UVRAG, FGD5, HTR1F, AFAP1L1, PNPLA2, TNMD, MEOX2, ADAMTS5, TIE1, RAMP2, GSN, PLIN4, LINC01239,
PLIN1, CLEC14A, TSPAN4, CYYR1, SERPINF1, TRARG1, GPD1, SPRY1, SOX17, FZD4, PEAR1, CLDN5, RBP7, PRRX1, INPP4B, ELMOD3, HID1-AS1, EBF2, LVRN, MOCS1, AQP7, STEAP4, ZNF366, GGT5, LIPE-AS1,
CEP68, LINC01140, ANGPT4, SPAAR, CIDEC, SRPX, FABP4, CYGB, TIMP4, TCF7L1, PDGFRB, VKORC1L1, ADH1B, ECSCR, ACKR1, FGF16, DLL4, TMEM135, BTNL9, APOLD1, LAMC1-AS1, PTPRM, GHR, LRRC8C, ITIH5,
SLIT3, PML, EGFLAM, LIPE, NRP1, SAV1, LHX6, ABCA9, MYMX, SP3, BMP6, SWAP70, SASH1, S1PR1, HSPA12B, TNN, SEC11A, TGFBR3, CDH5, PKD1L2, GFRAL, MRTFB, GJA4, SYNE3, TGFBR2,
RAPGEF3, NFIB, FGF10-AS1, PLXND1, AIFM2, KCTD12, EPS8, SVEP1, FAM110D, SCRN2, SMAD1, RNF125, HOXB-AS1, ROBO4, MAML2, NR1H3, GALNT15, LIMA1, CXCL12, GPR146, CALHM2, GPC3, VWF, REM1, LIFR,
STAT5A, USHBP1, ELK3, PLAC9, TIMP3, CYP4Z2P, NOTCH4, CPXM1, CLEC3B, HIPK3, SNX9, ACKR3, UTRN, EMCN, RDH5, AMOTL2, HEBP2, FAM162B, ACACB, DEPP1, LGALS12, PRXL2C, ADCY3, ABCA6, TSHZ2,
CD248, SIK2, HOXC-AS1, SPRY2, NMT2, NEDD9, CAV2, LRRN4CL, PRKAA1, HOXC9, RBMS3, CIDEA, LINC00993, CYBRD1, ABCB5, ZNF792, DCN, LEPROT, SHE, SLC19A3, HOXD8, TMEM132C, LINC00989, KANK3, ADAMTS15,
ITGB1BP1, ADM5, MDFIC, ADIPOQ, SNTB2, LINC01142, ERG, EGFL7, SDE2, TBC1D15, THSD1, GYG2, NR3C1, FBLN2, ESAM, SRPX2, TNS2, SESTD1, ADAMTS3, LPL, IQCH-AS1, MXRA8, CAVIN1, ANKRD30A, SHOX2,
TRPS1, ADIPOQ-AS1, SPRED2, NRIP1, CILP, SNRK, DOCK11, SCAF8, NLRP13, JAK1, CBLB, PODN, PEX19, MAN1A1, PLEKHG1, PKN3, LINC01697, BCAR3, TMEM255B, HOXC6, PDGFB, VEGFC, ZNF354B, UBA2, UACA,
ECM2, FBXL3, SERPING1, SIAH1, CHRDL1, GABRE, TCF7L2, ARHGAP20, CCDC50, PPP1R1A, RAI2, MFAP3, ANGPTL4, GABPA, EHD2, CD93, CAV1, ARID5B, SH3D19, ABCA10, MAP7D3, C1S, KLF11, JUN, CAT,
VAMP5, KDR, LDB2, FKBP9, ESYT1, AGPAT2, ASPH, NCK1, LINC01537, KRTAP13-4, DMRT3, ALX4, NLRP8, HOXC5, PLSCR4, ADAMTS12, COPZ2, TEX41, ABLIM3, RBM3, NTAN1, TCF4, SLC7A6, NMB, MMRN1
